Organism: Homo sapiens
Source: Harmonizome dataset DepMap CRISPR Gene Dependency
Set type: cell line
Association: gene-cell line associations by sensitivity of cell line to gene knockdown
Measurement: relative cell proliferation

Genes (897):
TRPC4AP, SORCS1, MPC1, SLC6A15, EPYC, BCKDHA, TRIM44, ITIH6, BACE2, CNRIP1, RAPGEF2, TIMP3, RASD1, BORCS7, MTDH, PAX3, MPC2, FAF1, CCN5, ETV5, CD248, DFFB, DBT, KLK8, ABCF3,
RGS20, SSH3, PPM1K, NCOA3, GYPA, ALX4, KRTAP4-6, PEA15, PELI3, ZC3H7A, SELENOS, ASPH, LRFN4, BATF2, DUSP10, TGM7, PRPSAP1, MITF, TP53I11, NPTX2, CDK17, ANO1, HBZ, TBC1D22A, NUDT6,
FLT1, CAPN1, EMSY, BCKDHB, OR9Q2, CSTB, DUSP6, DUSP15, FHIT, CSRNP2, TMEM134, FEM1B, PGAP4, EGR3, TMEM74, FGF11, HADH, SIX5, CDC42EP1, OLIG2, TMEM150A, OR9G1, EFEMP2, RIMS1, A2M,
MT1M, OR8J3, RTL3, PHLDA3, IP6K1, TSHR, SMIM10, PALLD, GUCY2C, LRRC3, GPR88, NRP2, DCAF11, FUCA1, PVRIG, GSDMC, BROX, SERP2, RSBN1L, AADACL4, IRF5, ZBTB24, COLGALT1, AUNIP, BORCS5,
GPR62, SOX6, UMODL1, LGALS7, OR5B12, UBN1, ULK2, FGFBP3, AGTPBP1, SERPINE3, AMELX, TPD52, FOXQ1, FKBP2, GABRP, COQ10B, SHISA9, TSSK6, GTPBP2, B4GALNT1, MOGAT1, TBC1D9, USF3, VWA8, SELENON,
TNFRSF6B, ZNF211, EFCAB6, DPYD, MYEOV, DDX43, AP5B1, SLC5A7, CFAP161, PLXDC1, C1QL4, TRMT61B, MLEC, ADRA2A, FBN2, SDF4, ALKBH5, HS6ST2, HOXA11, CABP7, SLC44A1, SNX32, LRRC59, MTMR6, GPLD1,
STXBP5, C2orf15, ANKS6, ZDHHC13, RGSL1, TRHDE, SPRY2, YPEL4, CYP2S1, ZSCAN25, PYDC1, RFX1, FXYD4, CHGA, ATP9A, LARP6, RAP1GAP2, FSD1, METTL13, MAP3K21, RELT, HILPDA, LARP4B, MACROD2, IGFBP5,
RNF222, MRFAP1, CHD7, CPN1, ZFAND6, PITPNM1, COTL1, TM4SF1, TMEM94, C4orf17, CSTL1, AMBP, DUSP4, PIP4K2B, APOBEC3C, KCTD17, JMJD8, VWCE, DMRTA1, TNFRSF13C, ETV4, MYOF, CALHM1, TTLL9, FTHL17,
CEP128, MACROD1, TMCC1, SACS, ADPRM, MYOCD, REX1BD, TRIM62, FGF19, LYRM2, FAM194C, METTL25, SPATA16, FLACC1, THUMPD3, ERP29, PGLS, SLC39A1, EIF4EBP3, LRRC4B, HPGDS, RAD51AP2, TMPPE, TST, HM13,
H2BW2, TNFSF11, RMDN3, EBI3, CEP85L, GLI1, PRTN3, ZNF654, FIBP, EXTL1, BRAF, CRACD, CDHR2, ZNF331, GLIPR1, LIF, SCIMP, GATM, LGALSL, NID2, PITPNA, NCOA1, CBFA2T2, TBC1D2B, ARHGAP9,
C2CD5, PRRC2C, CST6, OVGP1, FHIP1A, HMGCS2, PDZD8, IRF4, SLC7A14, PTGS2, C3orf52, ELOVL4, PRKCD, ZFAND4, TXNDC17, POLM, PLXND1, FSBP, POTEE, WDR13, CCL4, ANXA8, TCTN3, HEBP2, FSTL3,
FCGR2B, CIRBP, SIX1, RIN1, TMCO6, F11R, IL23A, MST1R, SLC22A5, ISLR2, NOVA2, ZDHHC24, NIPSNAP3B, CES5A, TNFRSF10C, UBE2L6, CHST3, HMCN1, MVB12B, TMEM106A, PHKA2, CC2D2B, PLEKHJ1, TAAR1, PGRMC2,
SCUBE3, PHLDA1, RGS1, MYO1A, CNTF, KRTAP20-2, IL2RA, MFSD6, NMRAL1, CLPSL2, STOML2, PAGR1, OR5A1, MAFF, RSPRY1, YPEL3, PKN3, B3GNT1, PCDHA2, VWA7, GMFG, SRSF9, ITGB1BP2, TRIM9, TSPYL6,
FDFT1, PLXNB2, MAP3K11, PFKFB4, ASIC2, C1QTNF4, CARNS1, PAGE2, TMED6, TBX22, SOX10, KIF7, TRANK1, TNNC1, SNAP25, POLD4, KCNIP2, ZKSCAN4, TUSC1, FGF4, ZSCAN22, VCPIP1, PATL1, RBFOX1, ATL3,
HDHD3, MS4A4A, ZNF763, ENPP3, TREX2, WDR41, CARD16, CCDC85B, FGF22, SCGB3A1, STK25, GID4, CXCR1, SLC25A33, NAA40, VGLL4, ZFP91, MEP1A, SFRP2, ADM5, PLOD1, SAMD14, NR2F6, TMPRSS11D, KLHL26,
DNAAF19, MORN1, AKR1C4, EMCN, HLA-A, PDIA3, CNIH2, RBM24, PLCB2, MYOM3, CST11, METTL21C, ZNF653, SERPINA10, TGFB1, TMEM216, PDCD10, CCDC177, PLB1, GLRB, KNSTRN, FOXO3B, OR10A7, SPATA31A1, GAP43,
ATG2A, BCAM, PSMA8, EGLN1, TRAP1, TNS3, MAPK1, ZNF511, UBQLN1, TMTC2, VLDLR, CFAP90, OR6V1, ELOA, ZMYND15, GIGYF2, TNFRSF11A, OR2AG1, CASP2, PYHIN1, TAF3, SDS, STPG3, CDH22, ATRX,
VCPKMT, GNG2, PRDX5, PARD3B, GGA3, PYROXD2, TTC23L, HOXB8, CFAP141, NIN, TCTA, SLC15A3, ZNF625, KIF26B, PLAA, XPR1, XXYLT1, TPPP3, SMAP1, FLOT2, SERPINA4, VPS9D1, REM2, PRKX, TRIT1,
FILIP1, PCBD2, C1QL3, SMG8, PHF8, CAPN2, HES3, CDC42BPG, PGP, ID3, EPG5, LDHAL6B, PCDHGB6, BOC, CFAP61, BBS1, TIMP1, RNF214, MYNN, G6PC3, FIBCD1, CYP11A1, EXO1, CCDC71, STPG1,
PPM1G, EMC8, SCGB3A2, IGHMBP2, TCEA2, ZNF484, ERICH6, NUDT22, DAAM2, SCARB2, SNX4, SCAF1, TEX14, BPNT2, CLEC2D, LRRC8E, SLC25A1, MAMDC4, CNIH3, FHIP1B, MOG, TAFA4, GNA14, ZNF706, TAPBP,
USP25, EREG, METTL5, GRIP1, NECTIN3, FBXO39, JPH3, IRF2BPL, DPYSL2, CASQ1, LDLR, DMAC2L, KIF1B, TBC1D26, XPC, ZXDC, GGN, HSD17B1, ZAR1L, WFDC2, ITPRIPL2, GFOD2, HIF1AN, CNPY1, CEP20,
HNRNPDL, DAXX, VAMP1, MUS81, CARD19, GPR137, CCM2L, NCKAP5L, PTPRG, CLEC12A, SCAND1, MAGEC3, IQCF6, CTSW, RHBDF2, CCR7, STMND1, APOB, PCDH18, ZNF780B, KCTD13, R3HDML, XPO4, TENM1, ZFYVE16,
NYAP1, CLEC16A, VPS13C, FBH1, TRIB2, DCAF12L1, TMEM213, ZBTB49, IRGC, SPACA1, ADGRG6, GDAP1, BAIAP2L2, LRRC47, OR5B3, CA11, CD28, ST8SIA6, TBC1D10C, MSI2, DCAF10, AMPH, CD82, NQO1, TTLL1,
MS4A2, PC, SDF2, RFLNA, GOT2, SIX4, SPRING1, PARP4, LURAP1L, RPS6KA2, TYMP, ST18, QTRT2, RLF, OR4D2, ZDHHC18, OR8K5, SZRD1, PRR14, PSPC1, TCN2, OBI1, PAQR6, ALG10B, SETD9,
GRIK5, SERPINB6, PTRHD1, TET2, ACD, POLDIP3, H4C6, OR6C2, EIF4ENIF1, SLC25A38, SPHK1, GRK6, VMA21, IZUMO4, SHFL, SOCS3, LMOD3, OGA, H1-3, KEAP1, CLDN16, PDE6D, ZNF747, CABP4, CFAP410,
GSTK1, KIF2C, NRL, TAS2R46, TCF7L1, RUFY3, TLCD1, GJD3, COX8A, CLCC1, CBFB, KIAA0513, DDI2, PRKAB2, HCRT, SYCE3, C1orf198, FLRT2, SEMA5A, RAB43, LIPH, LSM14B, EIF4E3, OR5P3, KBTBD4,
VPS13A, MBD6, TLNRD1, C11orf86, ZNF136, IGSF11, RTN4RL1, ZXDB, MAP1LC3B, PPP6R3, CRYBB1, PTCHD4, OSBPL8, LGALS1, SYDE2, OR6P1, GLRX3, MED25, ISYNA1, LCMT1, TYROBP, GNMT, LILRB2, TFAP2A, CASP9,
NOA1, CDC34, DEFB135, TSC2, ADCK2, NAF1, MIMS1, HECTD1, CHKA, OSBPL2, AGRN, HIPK4, ADCY6, TAC4, WSB1, ADAMTS13, MYPN, TRIM32, VWA1, ERBB4, MCEE, NDUFB11, HOXB4, DALRD3, ZFYVE27,
MRPS30, NAA30, GNG8, WDFY3, ETHE1, SERINC3, TNNC2, CBARP, TNFRSF12A, CAPSL, NPHP3, SLC25A43, HNRNPD, GOLGA4, CEP43, GALC, PPME1, DNAH6, CDKN1B, SPECC1L, HOGA1, IRF9, SERPINE2, PAPLN, HTR1B,
MAPK12, NCR1, TMEM151A, ASF1A, FAM81A, SLC25A24, SIRT2, PIP5K1C, SLC25A32, PIGS, PLAU, AJAP1, ZIK1, GNAS, C5, NRSN2, EFNA3, TMEM181, TNFRSF10B, PDS5A, YTHDF2, CPA1, NMNAT1, NIPAL2, ZNF579,
NR2C2, BHLHE41, ZZZ3, ADCY1, RGN, PCDHGA8, KRTAP22-2, CLEC1A, SNTA1, SOX9, BRMS1L, GP6, DNAJC13, CPNE2, JPH1, OR5M1, PCGF5, ADGRF3, PPIP5K1, NDUFC1, YY1AP1, UGT1A4, RUNX3, ZCWPW1, RSAD1,
ADCY7, HOXD9, BAIAP2, TAF11, RPIA, HOXC12, CDKL5, PARL, PRCD, ABLIM1, PSMF1, LIPT1, REXO5, ARHGEF39, HDIP1, ZBTB21, ARMC5, PMAIP1, IL34, PPP1R37, PPP1R16A, STAG2, OFD1, SMYD5, SMCO2,
MAP3K10, PPP2R2B, PRSS27, ORMDL1, CRTAP, CNST, SEPTIN3, PPIH, KASH5, TBX2, CDC50A, MROH9, STK39, NKX6-2, CPLANE2, TRMU, TMEM101, TMEM266, OR2T4, CHI3L1, SLC18B1, HNRNPA2B1, ZSCAN18, TTLL10, XPNPEP1,
CCNT2, CYP2A7, CGGBP1, TESK2, TNS2, MAF1, LYG2, SLC16A10, BTN3A1, TIPRL, ZNF777, SVBP, STKLD1, RPS6KA5, CATSPER1, SIVA1, ANKRD52, ZNF491, SIRAL2, STRN3, ALDOB, C2orf68, DNAL1, ABHD14A, CRAMP1,
SIGLEC6, FOS, SH3GL3, SIGLEC15, PM20D2, SHROOM1, LMX1A, CLPP, LYLDT1, CCNB2, OTUD5, ORM2, MAGED1, PACRG, RYR2, FAM89A, DNAJC4, MS4A3, YJEFN3, MRPL48, RWDD2B, SLC25A4, IRX6, GPR12, SMARCD2,
RLN3, GAMT, PTDSS1, RUFY2, DMD, DCAF17, ARHGEF19, TFPT, CDK20, CFDP1, ANKRD28, AP1G2, MAFG, FBXO44, S1PR1, FOLH1, TFF2, PRKAR1A, ACSL3, ICAM1, STK38, NISCH

Gene list: WM1799
cell line derived from skin (Cancer Cell Line Encyclopedia)
Link: https://depmap.org/portal/cell_line/ACH-000661
